Organism: Mus musculus
Source: MSigDB 2026.2.Mm, Mammalian Phenotype Ontology

Members (10):
Agtpbp1, Akap4, Ano5, Cabyr, Fsip2, Garin1b, Pla2g3, Spag9, Tmem249, Tssk4

Gene set: MP_ABNORMAL_ACTIVATED_SPERM_MOTILITY
any anomaly in the type of sperm mobility that is observed in freshly ejaculated sperm and is thought to help propel the sperm through the female reproductive tract to the oviduct; normally, the flagellum of an activated sperm generates a symmetrical, lower amplitude waveform that drives the sperm in a relatively straight line
Exact source: MP:0009279
